GO term: response to photooxidative stress
Species: Arabidopsis thaliana
Database: Gene Ontology annotations
Description: Any process that results in a change in state or activity of a cell or organism (in terms of movement, secretion, enzyme production, gene expression, etc.) as the result of a photooxidative stress, the light-dependent generation of active oxygen species. The process begins with detection of the stimulus and ends with a change in state or activity or the cell or organism.
Identifier: GO:0080183
Parent terms: is a response to oxidative stress
Aspect: biological process
Evidence codes: IEA electronic annotation; IEP expression pattern; IMP mutant phenotype; ISS sequence or structural similarity

Genes annotated directly (9):
- AT5G16470 (zinc finger (C2H2 type) family protein): involved in, ISS
- AT3G02790 (zinc finger (C2H2 type) family protein): involved in, IMP PMID:24151292; IMP PMID:27813110
- GRXS13 (Glutaredoxin family protein): acts upstream of or within, IEP PMID:21963612
- CEST (death domain associated protein): acts upstream of or within, IMP PMID:20876334 | involved in, IEA
- JAC1 (J-domain protein required for chloroplast accumulation response 1): acts upstream of or within, IEP PMID:32849690
- AT3G21650 (Protein phosphatase 2A regulatory B subunit family protein): involved in, IMP PMID:26012558
- AT1G79600 (Protein kinase superfamily protein): involved in, IMP PMID:23632854; IMP PMID:23673981; IMP PMID:25882344
- SCL14 (SCARECROW-like 14): acts upstream of or within, IMP PMID:30262551
- ACDO1 (Protein kinase superfamily protein): acts upstream of or within, IMP PMID:22447966 | involved in, IMP PMID:23673981; IMP PMID:24267661

Genes annotated directly: involved in, IEA (4):
AT2G34910, AT4G20190, AT5G44660, RSH4
